D-glucuronate transmembrane transport
Danio rerio, Gene Ontology annotations

The process in which D-glucuronate, the D-enantiomer of glucuronate, is transported across a lipid bilayer, from one side of a membrane to the other.

Identifier: GO:0042874
Parent terms: is a glucuronate transmembrane transport
Aspect: biological process
Evidence codes: IEA electronic annotation

Genes annotated directly (2):
- si:ch1073-513e17.1 (si:ch1073-513e17.1): involved in, IEA
- slc17a5 (solute carrier family 17 member 5): involved in, IEA
